Organism: Homo sapiens
Source: DisGeNET, all sources
Class: Neoplastic Process

Score 0.3 or more (2):
ADH1B, ADH7

Score 0.1 to 0.3 (3):
- HLA-DQB1 (major histocompatibility complex, class II, DQ beta 1)
- LAMC3 (laminin subunit gamma 3)
- TRIM5 (tripartite motif containing 5)

Score below 0.1, mostly text-mined (4):
CYP1A1, GSTM1, PIK3CA, TOX

Disease: Pharyngeal Neoplasms
UMLS: C0031347
